Meier-Gorlin syndrome
Homo sapiens, Enrichr library Rare Diseases AutoRIF ARCHS4 Predictions

Set type: genes associated with a disease
Resource: https://amp.pharm.mssm.edu/geneshot/

Genes (200):
ABCE1, ARHGAP11A, ASPM, ATAD2, ATAD5, AURKB, BIRC5, BLM, BRCA1, BRCA2, BUB1, BUB1B, CCNA2, CCNB1, CCNB2, CCNF, CCT3, CCT5, CCT6A, CCT8, CDC20, CDC25A, CDC25C, CDC45, CDC6,
CDCA2, CDCA5, CDCA7, CDCA8, CDK1, CENPE, CENPF, CENPU, CEP85, CHAF1A, CHEK1, CIP2A, CKAP2, CKAP2L, CKAP5, CLSPN, CSE1L, CTPS1, DARS2, DDX21, DEK, DEPDC1, DHFR, DHX9, DIAPH3,
DKC1, DNAJC9, DSCC1, DTL, E2F1, E2F8, ECT2, ESCO2, ESPL1, EXO1, EZH2, FANCD2, FANCI, FBXO5, FEN1, FOXM1, G3BP1, GART, GINS1, GINS2, GMNN, GMPS, HASPIN, HAUS6, HEATR1,
HELLS, HJURP, HMGB2, HMMR, HNRNPR, HNRNPU, HSPD1, IARS1, ILF2, INCENP, IPO5, IQGAP3, KIF11, KIF14, KIF15, KIF20A, KIF20B, KIF22, KIF23, KIF2C, KIF4A, KIFC1, KNTC1, LARS1, LDHB,
LMNB1, MAD2L1, MASTL, MCM10, MCM2, MCM3, MCM4, MCM7, MCM8, MELK, MKI67, MSH2, MTHFD1, MYBL2, NASP, NCAPD2, NCAPD3, NCAPG, NCAPG2, NCAPH, NDC1, NEMP1, NOLC1, NPM1, NSD2,
NUF2, NUP153, NUP155, NUP205, NUSAP1, ORC1, PA2G4, PAICS, PARP1, PARPBP, PBK, PCNA, PKMYT1, PLK1, PLK4, POLA1, POLE, POLQ, PRC1, PRKDC, RACGAP1, RAD18, RAD51AP1, RAD54L, RAN,
RANBP1, RCC1, RFC3, RFC4, RFC5, RFWD3, RIF1, RRM1, RRM2, SERBP1, SF3B3, SHCBP1, SKA3, SMC1A, SMC2, SMC4, SPAG5, SPC24, SRPK1, SSRP1, STIL, SUPT16H, SYNCRIP, TARS1, TFAM,
TICRR, TIMELESS, TK1, TMPO, TOP2A, TOPBP1, TPX2, TRIP13, TROAP, TSR1, TTF2, TTK, TYMS, U2SURP, UBE2T, UHRF1, USP1, VRK1, WDHD1, WDR62, WDR76, XPO1, XRCC2, XRCC5, ZWINT
